Organism: Mus musculus
Source: Alliance of Genome Resources curated wild-type expression
Aspect: anatomical structure

Genes expressed here (56):
- Pitx2 (paired-like homeodomain transcription factor 2): (TS13, RNA in situ) PMID:11493526
- Lhx1 (LIM homeobox protein 1): (TS13, knock-in reporter) PMID:10864462
- Dact1 (dishevelled-binding antagonist of beta-catenin 1): (TS12, RNA in situ) PMID:16278878
- Wnt2 (WNT family member 2): (TS12, RNA in situ) PMID:8951051
- Pitx1 (paired-like homeodomain transcription factor 1): (TS13, RNA in situ) PMID:9226452
- Lix1 (limb and CNS expressed 1): (TS13, RNA in situ) PMID:12638132
- Phlda2 (pleckstrin homology like domain, family A, member 2): (TS12, RNA in situ) PMID:12141432
- Hoxd1 (homeobox D1): (TS13, RNA in situ) PMID:11731253
- Hand2 (heart and neural crest derivatives expressed 2): (TS13, RNA in situ) PMID:8533092
- Tgfb2 (transforming growth factor, beta 2): (TS12, RNA in situ) PMID:7687212
- Lefty1 (left right determination factor 1): (TS12, RNA in situ) PMID:8610011
- Pou5f1 (POU domain, class 5, transcription factor 1): (TS12, immunohistochemistry) PMID:28322735
- Prdm1 (PR domain containing 1, with ZNF domain): (TS12, immunohistochemistry) PMID:12204275
- Foxa2 (forkhead box A2): (TS12, immunohistochemistry) PMID:28322735
- Gata3 (GATA binding protein 3): (TS12, RNA in situ) PMID:10631184
- Cxcr4 (C-X-C motif chemokine receptor 4): (TS13, RNA in situ) PMID:10479460
- Foxf2 (forkhead box F2): (TS13, RNA in situ) PMID:14745957
- Wdr1 (WD repeat domain 1): (TS13, RNA in situ) PMID:29654745
- Fn1 (fibronectin 1): (TS12, RNA in situ) PMID:20807571
- Mapk1 (mitogen-activated protein kinase 1): (TS12, immunohistochemistry) PMID:25302779
- Prdm6 (PR domain containing 6): (TS13, RNA in situ) PMID:17662997
- Fgfr1 (fibroblast growth factor receptor 1): (TS12, RNA in situ) PMID:25302779; (TS13, RNA in situ) PMID:25302779
- Gata4 (GATA binding protein 4): (TS11, knock-in reporter) PMID:30530745
- Igf2 (insulin-like growth factor 2): (TS12, RNA in situ) PMID:1964408
- Adam12 (ADAM metallopeptidase domain 12): (TS13, RNA in situ) PMID:9622634
- Hoxa3 (homeobox A3): (TS13, RNA in situ) PMID:21385575
- Kdr (kinase insert domain protein receptor): (TS13, RNA in situ) PMID:9486531
- Kit (Kit proto-oncogene receptor tyrosine kinase): (TS13, RNA in situ) PMID:1713863
- Hoxd9 (homeobox D9): (TS13, RNA in situ) PMID:2569970
- Lmo2 (LIM domain only 2): (TS12, RNA in situ) PMID:10631184
- Sox11 (SRY (sex determining region Y)-box 11): (TS13, RNA in situ) PMID:20596238
- Popdc2 (popeye domain containing 2): (TS11, RNA in situ) PMID:10882522
- Ccnd3 (cyclin D3): (TS12, RNA in situ) PMID:9603423
- Gli2 (GLI-Kruppel family member GLI2): (TS13, RNA in situ) PMID:8150204
- Nodal (nodal growth differentiation factor): (TS12, knock-in reporter) PMID:8610012; (TS12, knock-in reporter) PMID:9598342; 1 more
- Fgf8 (fibroblast growth factor 8): (TS13, RNA in situ) PMID:25302779; (TS12, RNA in situ) PMID:25302779
- Foxf1 (forkhead box F1): (TS13, RNA in situ) PMID:15196959; (TS13, RNA in situ) PMID:14745957; 3 more
- Stra6 (stimulated by retinoic acid gene 6): (TS13, RNA in situ) PMID:9203140
- Ccnd1 (cyclin D1): (TS12, RNA in situ) PMID:9603423
- Hhex (hematopoietically expressed homeobox): (TS13, RNA in situ) PMID:9389666
- Gli1 (GLI-Kruppel family member GLI1): (TS13, RNA in situ) PMID:8150204
- Atoh8 (atonal bHLH transcription factor 8): (TS13, knock-in reporter) PMID:25578518
- Gli3 (GLI-Kruppel family member GLI3): (TS13, RNA in situ) PMID:8150204
- Gcnt2 (glucosaminyl (N-acetyl) transferase 2): (TS12, immunohistochemistry) PMID:1964408
- Hoxb1 (homeobox B1): (TS13, RNA in situ) PMID:21385575
- Fgf10 (fibroblast growth factor 10): (TS12, RNA in situ) PMID:25302779
- Isl1 (ISL1 transcription factor, LIM/homeodomain): (TS13, RNA in situ) PMID:21385575
- Mapk3 (mitogen-activated protein kinase 3): (TS12, immunohistochemistry) PMID:25302779
- Hoxa1 (homeobox A1): (TS13, RNA in situ) PMID:21385575
- Sox4 (SRY (sex determining region Y)-box 4): (TS13, RNA in situ) PMID:20596238
- Tbx18 (T-box18): (TS13, RNA in situ) PMID:11118889
- Sox12 (SRY (sex determining region Y)-box 12): (TS13, RNA in situ) PMID:20596238
- Irx5 (Iroquois homeobox 5): (TS12, RNA in situ) PMID:11520674
- Prrx1 (paired related homeobox 1): (TS13, RNA in situ) PMID:7577675
- Cdx4 (caudal type homeobox 4): (TS13, immunohistochemistry) PMID:7902125
- Osr1 (odd-skipped related transcription factor 1): (TS12, RNA in situ) PMID:15196959

Further genes annotated to more specific terms (63):
- Aldh1a2 (aldehyde dehydrogenase family 1, subfamily A2)
- Ift27 (intraflagellar transport 27)
- Ift172 (intraflagellar transport 172)
- Ift88 (intraflagellar transport 88)
- Myl7 (myosin, light polypeptide 7, regulatory)
- Mef2c (myocyte enhancer factor 2C)
- Nkx2-5 (NK2 homeobox 5)
- Shroom3 (shroom family member 3)
- Mkks (McKusick-Kaufman syndrome)
- Pgm1 (phosphoglucomutase 1)
- Sufu (SUFU negative regulator of hedgehog signaling)
- Tbx5 (T-box 5)
- Dnah11 (dynein, axonemal, heavy chain 11)
- Pskh1 (protein serine kinase H1)
- Pbx1 (pre B cell leukemia homeobox 1)
- Pias1 (protein inhibitor of activated STAT 1)
- Ccdc117 (coiled-coil domain containing 117)
- Sema3a (sema domain, immunoglobulin domain (Ig), short basic domain, secreted, (semaphorin) 3A)
- Arid3b (AT-rich interaction domain 3B)
- Zfp69 (zinc finger protein 69)
- Pias2 (protein inhibitor of activated STAT 2)
- Ptch1 (patched 1)
- Fendrr (Foxf1 adjacent non-coding developmental regulatory RNA)
- Pias4 (protein inhibitor of activated STAT 4)
- Hes1 (hes family bHLH transcription factor 1)
- Gata6 (GATA binding protein 6)
- Ccdc39 (coiled-coil domain containing 39)
- Meis2 (Meis homeobox 2)
- B9d1 (B9 protein domain 1)
- Apln (apelin)
- Evc (EvC ciliary complex subunit 1)
- Meis1 (Meis homeobox 1)
- Dync2h1 (dynein cytoplasmic 2 heavy chain 1)
- Myl2 (myosin, light polypeptide 2, regulatory, cardiac, slow)
- Hopx (HOP homeobox)
- Bmp4 (bone morphogenetic protein 4)
- Sema3c (sema domain, immunoglobulin domain (Ig), short basic domain, secreted, (semaphorin) 3C)
- Evc2 (EvC ciliary complex subunit 2)
- Armh4 (armadillo-like helical domain containing 4)
- Mef2b (myocyte enhancer factor 2B)
- Pcsk6 (proprotein convertase subtilisin/kexin type 6)
- Six2 (sine oculis-related homeobox 2)
- Ift74 (intraflagellar transport 74)
- Tbx1 (T-box 1)
- Myh6 (myosin, heavy polypeptide 6, cardiac muscle, alpha)
- Ift25 (intraflagellar transport 25)
- Nphp3 (nephronophthisis 3 (adolescent))
- Crabp1 (cellular retinoic acid binding protein I)
- Hand1 (heart and neural crest derivatives expressed 1)
- Cracd (capping protein inhibiting regulator of actin)
- Plvap (plasmalemma vesicle associated protein)
- Ift140 (intraflagellar transport 140)
- Mks1 (MKS transition zone complex subunit 1)
- Nkx2-6 (NK2 homeobox 6)
- Aplnr (apelin receptor)
- Notch1 (notch 1)
- Cdkn1b (cyclin dependent kinase inhibitor 1B)
- Cc2d2a (coiled-coil and C2 domain containing 2A)
- Fbln1 (fibulin 1)
- Sumo1 (small ubiquitin-like modifier 1)
- Kif7 (kinesin family member 7)
- Mki67 (antigen identified by monoclonal antibody Ki 67)
- Wnt4 (WNT family member 4)

Structure: splanchnopleure
Identifier: EMAPA:16181
Parent terms: part of lateral plate mesoderm
Child terms with annotated genes: cardiogenic splanchnic mesoderm (79)
